Organism: Xenopus tropicalis
Source: Alliance of Genome Resources disease annotations
Evidence codes: IEA electronic annotation

Associated genes (1):
- serpina1 (serpin peptidase inhibitor, clade A (alpha-1 antiproteinase, antitrypsin), member 1): implicated via orthology, IEA based on SERPINA1 (Hsa)

Disease: chemical colitis
A colitis caused_by introduction of various chemicals.
Identifier: DOID:0060186
Parent terms: is a colitis
